Organism: Mus musculus
Source: miEAA, GO Annotations indirect mature

microRNAs (58):
mmu-miR-207 mmu-miR-335-3p mmu-miR-16-5p mmu-miR-451a mmu-miR-15a-5p mmu-miR-466p-3p mmu-miR-433-3p mmu-miR-3473c mmu-miR-30e-5p mmu-miR-467f mmu-miR-511-3p mmu-miR-30a-5p mmu-miR-132-3p mmu-miR-344d-3p mmu-miR-1198-5p mmu-miR-129-5p mmu-miR-17-5p mmu-miR-1187 mmu-miR-343 mmu-miR-466p-5p mmu-miR-130b-3p mmu-miR-362-3p mmu-miR-466e-3p mmu-miR-410-3p mmu-miR-329-3p
mmu-miR-135a-5p mmu-miR-541-5p mmu-miR-466b-3p mmu-miR-466i-5p mmu-miR-467g mmu-miR-20a-5p mmu-miR-29b-2-5p mmu-miR-669f-3p mmu-miR-30c-5p mmu-miR-7b-5p mmu-miR-466e-5p mmu-miR-466c-3p mmu-miR-344e-3p mmu-miR-466d-3p mmu-miR-466k mmu-miR-466d-5p mmu-miR-200b-3p mmu-miR-3088-3p mmu-miR-9-5p mmu-miR-34b-5p mmu-miR-466q mmu-miR-297b-3p mmu-miR-181b-5p mmu-miR-377-3p mmu-miR-342-3p
mmu-miR-466a-5p mmu-miR-5101 mmu-miR-5098 mmu-miR-136-5p mmu-miR-106a-5p mmu-miR-466l-5p mmu-miR-466i-3p mmu-miR-466a-3p

microRNA set: positive regulation of superoxide anion generation (GO:0032930)
